Organism: Mus musculus
Source: Gene Ontology annotations
Aspect: molecular function
Evidence codes: IEA electronic annotation; ISO sequence orthology

Genes annotated directly (3):
- Alb (albumin): enables, IEA; ISO
- Anp32a (acidic nuclear phosphoprotein 32 family member A): enables, ISO
- Slc3a2 (solute carrier family 3 (activators of dibasic and neutral amino acid transport), member 2): enables, IEA; ISO

Further genes annotated to more specific terms (44):
Ace2, Axl, Bsg, Cd209a, Cd209b, Cd209c, Cd209d, Cd209e, Cd300ld, Cd300lf, Cd4, Cd55, Cd55b, Cd81, Cldn1, Cldn6, Cldn9, Clec4g, Clec5a, Dag1, Dpp4, Gpr15, Havcr1, Hyal2, Ilf3,
Lrp1, Lrp4, Myh10, Myh9, Nectin1, Plscr1, Plscr1l1, Plscr2, Pvr, Siva1, Slamf1, Slc20a2, Slc7a1, Timd2, Timd5, Timd6, Tyro3, Vldlr, Xpr1

GO term: exogenous protein binding
Binding to a protein or protein complex from a different species, for example a pathogen molecule binding to a host protein.
Identifier: GO:0140272
Parent terms: is a protein binding
Child terms with annotated genes: virus receptor activity (44); virus coreceptor activity (1)
